Organism: Homo sapiens
Source: DSigDB
Evidence: ChEMBL activity

Targets (4):
- CYP1A2 (cytochrome P450 family 1 subfamily A member 2): AC50 3162.28 nM; AC50 501.19 nM
- ALOX15 (arachidonate 15-lipoxygenase): Potency 12589.3 nM
- CYP3A4 (cytochrome P450 family 3 subfamily A member 4)
- CYP2D6 (cytochrome P450 family 2 subfamily D member 6 (gene/pseudogene))

Compound: Tacrine
